# adult GABAergic doublesex AbN (female) neuron

Organism: Drosophila melanogaster
Source: Alliance of Genome Resources curated wild-type expression

Adult doublesex AbN neuron of the adult female that also produces GABA. There are approximately 210 of these cells in the female and a smaller number in the male. These cells tend to arborize locally in the abdominal neuromere. Some of these neurons appear to synapse to the glutamatergic AbN neurons (Pavlou et al., 2016).

Genes expressed here (1):
- dsx (doublesex): (adult stage, in situ reporter) PMID:27855059

Identifier: FBbt:00047381
Synonyms: dsx/Gad1-Abg (female)
Parent terms: is a adult abdominal doublesex (female) neuron; is a adult GABAergic doublesex AbN neuron
